Organism: Homo sapiens
Source: Enrichr library CCLE Proteomics 2020
Set type: proteins with high abundance in a cell line or tissue by mass spectrometry
Resource: https://portals.broadinstitute.org/ccle

Genes (485):
ABI3, ABI3BP, ACP6, ADAT1, AK1, AKAP12, ALKBH8, AMOTL2, AMZ2, ANKRD18B, ANKRD26, ANKRD50, ANPEP, APBB2, ARAP3, AREL1, ARFGAP3, ARHGAP18, ARHGAP24, ARHGEF28, ARMC8, ARMCX2, ASAP2, ASB1, ATG7,
ATP2B2, ATP6V1C2, ATXN2, BACH1, BAG3, BAIAP2L2, BAX, BCAR1, BCAR3, BCCIP, BCL2L1, BCL9L, BID, BIN3, BNC1, C10orf88, C14orf119, C16orf86, C19orf33, C1orf21, C2CD2, CAPG, CASP4, CASP5, CAVIN3,
CCDC154, CCDC59, CCDC85C, CCDC86, CCDC91, CCND2, CCNE2, CD59, CDC27, CDC42BPB, CDC42EP2, CDC42EP3, CDC42EP4, CDH2, CDH5, CDK17, CDYL2, CEP170, CFL2, CHST10, CIAO2B, CLDN11, CLEC11A, CLIC4, CLNS1A,
CMTR2, CNN3, COLEC12, COPE, COPS7A, COPS8, CORO1C, COTL1, COX7A2L, CRK, CRTAC1, CRY1, CTTN, CTTNBP2, CTTNBP2NL, CUL2, CXCL1, CYRIA, CYTH3, DAPK2, DBN1, DCAF8L2, DCDC2, DCX, DDB2,
DEPDC1, DGKA, DGKB, DGUOK, DHX33, DHX36, DLC1, DMKN, DNAH5, DNAJC13, DNM1L, DNMBP, DOCK4, DOCK7, DOP1A, DYNC1I2, E2F1, EAF2, EGFR, EHD4, EIF2A, EIF3K, EIF5A2, EIF6, ELK3,
EMG1, ENG, EPG5, EPHX4, EPS15, ERC1, ERI3, ERICH1, ESM1, ETS2, ETV5, EVI2A, EXOC6B, EYA4, FAM167A, FAM168A, FAM171A1, FBXL18, FBXO22, FBXW5, FCER2, FCHO2, FERMT2, FGF1, FGF2,
FGGY, FHL2, FILIP1L, FMNL3, FOS, FOSL1, FOXC1, FOXD2, FOXJ2, FOXJ3, FRMD4A, FRMD6, FUT8, FXR1, FZD6, G3BP1, GDA, GLYCTK, GMPS, GNAQ, GNG12, GNPNAT1, GPM6A, GPRASP1, GPX1,
GPX8, GSDMD, GSTO1, GTPBP4, H3C15, HACL1, HDGFL3, HEBP1, HGS, HIKESHI, HLTF, HMGA1, HNRNPH3, HOXB6, HSPB2, HSPBAP1, HYI, IDNK, IGF2BP2, IGHD, IL13RA2, IL1A, IL1B, IL6ST, IP6K2,
IPO8, ITIH5, JUN, KATNAL2, KCNMA1, KCTD14, KLF10, KLF4, KLHL12, KLHL5, KPNA3, KPNA4, KTI12, LAMB3, LAMC2, LASP1, LCA5, LETMD1, LIME1, LIPT1, LPP, LRMDA, LRRC20, LRRC53, LRRFIP2,
LSM12, LTBR, MACF1, MAML2, MAP4K4, MAST4, MB21D2, MCTS1, ME3, MEA1, MEGF10, METTL14, MLKL, MMACHC, MMS19, MOCOS, MOCS1, MPLKIP, MPO, MSRA, MSRB3, MT-CO1, MTERF1, MTURN, MVB12A,
MYH6, MYO6, MYO7B, NACA4P, NAGS, NAV3, NCCRP1, NCEH1, NCOR2, NECAP1, NHERF2, NHSL2, NMD3, NMT2, NOL4L, NOP53, NOSIP, NRP2, NSA2, NSUN4, NT5E, NTNG1, NUDT5, OAF, ORAI1,
ORMDL3, OSBPL10, OSBPL9, OXR1, PAFAH1B2, PARVB, PAWR, PAX6, PAX8, PCDHB16, PCDHGB5, PCDHGB7, PCYT1B, PDE2A, PDZD11, PEAR1, PFN2, PHYHD1, PIP, PITX3, PKIG, PLAU, PLCL2, PLCZ1, PLEK2,
PLEKHA5, PLOD2, PLXNA2, PNP, POMP, POP1, PPP1R15A, PPP2R3A, PPTC7, PRDM16, PREPL, PREX2, PRKCA, PRMT5, PROC, PROSER2, PSMB6, PSMB7, PSMC1, PSMD2, PTGR1, PTK2, PXN, RAB3B, RAB3C,
RAD17, RAI14, RALGPS2, RAP2B, RASSF3, RBFOX2, RBM11, RBMS1, RBMS2, RBMS3, RECQL, REXO2, RGS10, RGS20, RHOF, RIN2, RIOK2, RMP64, RNASE1, RNF166, RPL10, RPL12, RPL13, RPL13A, RPL15,
RPL18, RPL18A, RPL21, RPL22L1, RPL23, RPL23A, RPL24, RPL27, RPL27A, RPL28, RPL29, RPL34, RPL35, RPL36, RPL36A, RPL37A, RPL4, RPL5, RPL6, RPL8, RPLP1, RPS24, RPS26, RPS27L, RPS6,
RPSA, RPUSD1, RRAS2, RRM2B, RRS1, RSL24D1, RUSC2, S100A13, S100A16, SACS, SASH1, SCHIP1, SCOC, SDCCAG8, SDHC, SDHD, SEPHS1, SESN1, SESN2, SFR1, SFXN4, SGTB, SH2D2A, SH3RF1, SHANK1,
SHANK2, SHISA2, SIPA1L3, SIX4, SLC35H1, SLFN11, SLFN5, SMAGP, SMG6, SMIM20, SMURF1, SMURF2, SP100, SPATS2, SRA1, SRGAP1, STAM, STARD13, STRAP, SVIP, SWI5, SYNPO, TATDN1, TAX1BP3, TBC1D2,
TBC1D32, TBX15, TCEAL4, TCP11L2, TEX10, TGM2, TGM5, TICAM1, TIE1, TIGAR, TIMM17A, TLE4, TLR7, TM2D1, TMCC3, TNFRSF10D, TNFRSF6B, TNS1, TOMM34, TPD52L2, TRIM11, TRMT2B, TSC22D2, TUBB6, TWF1,
TXNDC9, UAP1, UBE2E2, UBE2W, UBTD1, UCHL1, UCHL3, UROD, USP10, UTP23, VGLL3, VIM, VPS37B, WDR43, WDR59, XPC, XRCC4, YAP1, YBX3, YTHDF3, YWHAB, ZBTB46, ZC3H12C, ZFAND1, ZFP36L1,
ZHX3, ZIC2, ZMAT3, ZNF185, ZNF251, ZNF280D, ZNF337, ZNF526, ZNF696, ZNF791

Gene list: HEYA8 OVARY TenPx27
